SMARCC1 (SWI/SNF related BAF chromatin remodeling complex subunit C1) (part 9 of 9)
Homo sapiens, GTRD 20.06

Method: at least one ChIP-seq meta-cluster of the factor in the promoter, -1000 to +100 bp from the transcription start site

Bound genes, continued:
SPATA16 SPATA17 SPATA18 SPATA2 SPATA20 SPATA24 SPATA2L SPATA31G1 SPATA33 SPATA4 SPATA41 SPATA6 SPATA6L SPATA7 SPATC1 SPATC1L SPATS2 SPATS2L SPC24 SPC25 SPCS1 SPCS2 SPCS3 SPCS3-AS1 SPDL1
SPDYA SPECC1 SPECC1-DT SPECC1L SPECC1L-ADORA2A SPECC1P2 SPEF1 SPEF2 SPEG SPEM3 SPEN SPEN-AS1 SPESP1 SPG11 SPG21 SPHK1 SPHK2 SPHKAP SPIB SPICE1 SPICP4 SPIDR SPIN1 SPIN2B SPIN3
SPIN4 SPINK13 SPINK2 SPINK5 SPINK9 SPINT1 SPINT1-AS1 SPINT2 SPIRE1 SPIRE2 SPMAP2 SPMAP2L SPMIP10 SPMIP2 SPMIP3 SPMIP4 SPMIP5 SPMIP8 SPN SPNS1 SPNS2 SPNS3 SPOCD1 SPOCK1 SPOCK2
SPOCK3 SPON2 SPOP SPOPL SPOUT1 SPP1 SPPL2A SPPL2B SPPL3 SPR SPRED1 SPRED2 SPRED3 SPRING1 SPRING1P3 SPRR2A SPRR3 SPRR4 SPRTN SPRY1 SPRY2 SPRY3 SPRY4 SPRYD3 SPRYD4
SPRYD7 SPSB1 SPSB3 SPSB4 SPTA1 SPTAN1 SPTB SPTBN1 SPTBN2 SPTBN4 SPTBN5 SPTLC1 SPTLC2 SPTLC3 SPTSSA SPTSSB SPTY2D1 SPX SQLE SQLE-DT SQOR SQSTM1 SRA1 SRARP SRBD1
SRC SRCAP SRCAP-AS1 SRCIN1 SRD5A1 SRD5A3 SRD5A3-AS1 SREBF1 SREBF2 SREK1 SREK1IP1 SRF SRFBP1 SRGAP1 SRGAP2 SRGAP2B SRGAP2C SRGAP3 SRGAP3-AS2 SRGN SRI SRM SRMS SRP14 SRP14-DT
SRP14P5 SRP19 SRP54 SRP68 SRP68P3 SRP72 SRP72P1 SRP72P2 SRP9 SRPK1 SRPK2 SRPRA SRPRB SRPX2 SRR SRRD SRRM1 SRRM1P1 SRRM2 SRRM2-AS1 SRRM3 SRRM4 SRRM5 SRRT SRSF1
SRSF10 SRSF11 SRSF12 SRSF2 SRSF3 SRSF4 SRSF5 SRSF6 SRSF7 SRSF8 SRSF9 SRXN1 SS18 SS18L1 SS18L2 SSB SSBP1 SSBP2 SSBP3 SSBP3P5 SSBP4 SSC4D SSC5D SSH1 SSH2
SSH3 SSMEM1 SSNA1 SSPN SSR1 SSR1P2 SSR2 SSR3 SSR4 SSR4P1 SSRP1 SST SSTR1 SSTR2 SSTR3 SSTR5 SSTR5-AS1 SSU72 SSU72-AS1 SSUH2 SSX2IP ST13 ST13P4 ST18 ST20
ST20-MTHFS ST3GAL1 ST3GAL2 ST3GAL3 ST3GAL4 ST3GAL5 ST3GAL6 ST6GAL1 ST6GAL2 ST6GALNAC1 ST6GALNAC2 ST6GALNAC3 ST6GALNAC4 ST6GALNAC6 ST6GALNAC6-1 ST7-AS1 ST7-AS2 ST7-OT4 ST7L ST8SIA1 ST8SIA2 ST8SIA4 ST8SIA5 ST8SIA5-DT ST8SIA6
ST8SIA6-AS1 STAB1 STAC STAC2 STAC3 STAG1 STAG1-DT STAG2 STAG3 STAG3L1 STAG3L3 STAG3L4 STAG3L5P STAM STAM-DT STAM2 STAMBP STAMBPL1 STAP1 STAP2 STARD10 STARD13 STARD13-AS STARD3 STARD3NL
STARD4 STARD4-AS1 STARD5 STARD6 STARD7 STARD8 STARD9 STAT1 STAT2 STAT3 STAT4 STAT4-AS1 STAT5A STAT5B STAT6 STAU1 STAU2 STAU2-AS1 STBD1 STC1 STC2 STEAP1 STEAP1B-AS1 STEAP2 STEAP2-AS1
STEAP3 STEAP4 STEEP1 STIL STIM1 STIM1-AS1 STIM2 STIM2-AS1 STIMATE STIMATE-MUSTN1 STING1 STIP1 STK10 STK11 STK11IP STK16 STK17A STK17B STK24 STK25 STK26 STK3 STK32A STK32B STK32C
STK33 STK35 STK36 STK38 STK38L STK39 STK4 STK4-DT STK40 STKLD1 STMN1 STMN2 STMN3 STMN4 STMND1 STMP1 STN1 STOM STOML1 STOML2 STON1 STON1-GTF2A1L STON2 STOX1 STOX2
STPG1 STPG2 STPG3-AS1 STPG4 STRA6 STRADA STRADB STRAP STRBP STRC STRIP1 STRIP2 STRN STRN3 STRN4 STS STT3A STT3A-AS1 STT3B STUB1 STUB1-DT STUM STX10 STX11 STX12
STX16 STX16-NPEPL1 STX17 STX18 STX18-AS1 STX18-IT1 STX19 STX1A STX1B STX2 STX3 STX4 STX5 STX5-DT STX6 STX7 STX8 STXBP1 STXBP2 STXBP3 STXBP4 STXBP5 STXBP5-AS1 STXBP5L STXBP6
STYK1 STYX STYXL1 STYXL2 SUB1 SUCLA2 SUCLA2-AS1 SUCLG1 SUCLG2 SUCLG2-DT SUCNR1 SUCO SUDS3 SUFU SUGCT SUGCT-AS1 SUGP1 SUGP2 SUGT1 SUGT1-DT SUGT1P1 SUGT1P3 SUGT1P4-STRA6LP SUGT1P4-STRA6LP-CCDC180 SULF1
SULF2 SULT1A1 SULT1A2 SULT1B1 SULT1C2 SULT1C4 SULT1E1 SULT2A1 SULT2B1 SULT4A1 SULT6B1 SUMF2 SUMO1 SUMO2 SUMO2P16 SUMO3 SUN1 SUN2 SUN3 SUN5 SUOX SUPT16H SUPT20H SUPT3H SUPT4H1
SUPT5H SUPT6H SUPT7L SUPV3L1 SURF1 SURF2 SURF4 SURF6 SUSD1 SUSD2 SUSD3 SUSD4 SUSD5 SUSD6 SUV39H1 SUV39H2 SUZ12 SV2A SV2B SV2C SVBP SVEP1 SVIL SVIL-AS1 SVIP
SVOP SVOPL SWAP70 SWI5 SWSAP1 SWT1 SYAP1 SYBU SYCE1 SYCE1L SYCE2 SYCE3 SYCP2 SYCP2L SYDE1 SYDE2 SYF2 SYF2P2 SYK SYMPK SYN1 SYN2 SYN3 SYNC SYNCRIP
SYNDIG1 SYNDIG1L SYNE1 SYNE1-AS1 SYNE2 SYNE3 SYNE3-AS1 SYNE4 SYNGAP1 SYNGR1 SYNGR2 SYNGR3 SYNGR4 SYNJ1 SYNJ2 SYNJ2BP SYNJ2BP-COX16 SYNM SYNPO SYNPO2 SYNPO2L-AS1 SYNPR SYNRG SYP SYPL1
SYPL2 SYS1 SYS1-DBNDD2 SYT1 SYT10 SYT11 SYT12 SYT14 SYT15B SYT16 SYT17 SYT2 SYT3 SYT4 SYT5 SYT6 SYT7 SYT8 SYT9 SYT9-AS1 SYTL1 SYTL2 SYTL3 SYTL4 SYTL5
SYVN1 SZRD1 SZT2 TAAR3P TAB1 TAB2 TAB3 TACC1 TACC2 TACC3 TACO1 TACR1 TACR1-AS1 TACR2 TADA1 TADA2A TADA2B TADA3 TAF1 TAF10 TAF11 TAF12 TAF13 TAF15 TAF1A
TAF1A-AS1 TAF1B TAF1C TAF1D TAF2 TAF3 TAF4 TAF4B TAF5 TAF5L TAF5LP1 TAF6 TAF6L TAF7 TAF8 TAF9 TAF9B TAFA2 TAFA4 TAFA5 TAFAZZIN TAGAP-AS1 TAGLN TAGLN2 TAGLN3
TAL1 TALDO1 TAMALIN TAMM41 TANC1 TANC2 TANGO2 TANGO6 TANK TAOK1 TAOK2 TAOK3 TAP1 TAP2 TAPBP TAPBPL TAPT1 TAPT1-AS1 TARBP1 TARBP2 TARDBP TARDBPP2 TARID TARM1 TARS1
TARS2 TARS3 TAS1R1 TAS1R3 TAS2R18P TAS2R2 TAS2R39 TAS2R62P TASL TASOR TASOR2 TASP1 TAT-AS1 TATDN1 TATDN2 TATDN3 TAX1BP1 TAX1BP1-AS1 TAX1BP3 TBATA TBC1D1 TBC1D10A TBC1D10B TBC1D10C TBC1D12
TBC1D13 TBC1D14 TBC1D15 TBC1D16 TBC1D17 TBC1D19 TBC1D2 TBC1D20 TBC1D22A TBC1D22B TBC1D23 TBC1D24 TBC1D25 TBC1D26 TBC1D28 TBC1D2B TBC1D30 TBC1D31 TBC1D32 TBC1D3P1-DHX40P1 TBC1D3P7 TBC1D4 TBC1D5 TBC1D8 TBC1D8-AS1
TBC1D8B TBC1D9 TBC1D9-AS1 TBC1D9B TBCA TBCB TBCC TBCCD1 TBCD TBCEL TBCK TBILA TBK1 TBKBP1 TBL1X TBL1XR1 TBL2 TBL3 TBP TBPL1 TBR1 TBX1 TBX10 TBX15 TBX18
TBX18-AS1 TBX2 TBX20 TBX21 TBX22 TBX3 TBX4 TBX6 TBXA2R TBXAS1 TC2N TCAF1 TCAF2 TCAIM TCAM1P TCAP TCEA1 TCEA2 TCEA3 TCEAL1 TCEAL3 TCEAL4 TCEAL9 TCEANC TCEANC2
TCERG1 TCERG1L TCF12 TCF15 TCF19 TCF20 TCF21 TCF24 TCF25 TCF3 TCF4 TCF7 TCF7L1 TCF7L1-IT1 TCF7L2 TCFL5 TCHP TCIM TCIRG1 TCN1 TCN2 TCOF1 TCP1 TCP11 TCP11L1
TCP11L2 TCP1P2 TCTA TCTN1 TCTN2 TCTN3 TDG TDH TDH-AS1 TDP1 TDP2 TDRD10 TDRD3 TDRD5 TDRD7 TDRD9 TDRG1 TDRKH TDRKH-AS1 TDRP TEAD1 TEAD2 TEAD3 TEAD4 TEC
TECPR1 TECPR2 TECR TECRL TECTA TEDC1 TEDC2 TEDC2-AS1 TEF TEFM TEK TEKT1 TEKT2 TEKT3 TEKT4 TEKT5 TEKTIP1 TELO2 Telomerase-vert TEN1 TEN1-CDK3 TENM2 TENM3 TENM4 TENM4-AS1
TENT2 TENT4A TENT4B TENT5A TENT5B TENT5C TENT5C-DT TENT5D TEP1 TEPSIN TERC TERF1 TERF2 TERT TES TESC TESK1 TESK2 TESMIN TESPA1 TET1 TET2 TET3 TEX10 TEX11
TEX12 TEX13D TEX14 TEX14BP TEX15 TEX19 TEX2 TEX22 TEX26-AS2 TEX261 TEX264 TEX30 TEX38 TEX41 TEX46 TEX48 TEX53 TEX55 TEX56P TEX9 TF TFAM TFAP2A TFAP2C TFAP4
TFB1M TFB2M TFCP2 TFCP2L1 TFDP1 TFDP2 TFE3 TFEB TFEC TFF1 TFG TFIP11 TFIP11-DT TFPI TFPI2 TFPT TFR2 TFRC TG TGDS TGFA TGFB1 TGFB1I1 TGFB2 TGFB2-OT1
TGFB3 TGFBI TGFBR1 TGFBR2 TGFBR3 TGFBR3L TGFBRAP1 TGIF1 TGIF2 TGIF2-RAB5IF TGILR TGM1 TGM2 TGM4 TGM5 TGOLN2 TGS1 TH THADA THAP1 THAP10 THAP11 THAP12 THAP2 THAP3
THAP4 THAP5 THAP6 THAP7 THAP7-AS1 THAP8 THAP9 THAP9-AS1 THBD THBS1 THBS2 THBS3 THBS3-AS1 THBS4 THBS4-AS1 THEM4 THEM6 THEMIS THEMIS2 THG1L THNSL1 THNSL2 THOC1 THOC2 THOC3
THOC5 THOC6 THOC7 THOC7-AS1 THOP1 THPO THRA THRAP3 THRB THRSP THSD1 THSD4 THSD7A THSD7B THTPA THUMPD1 THUMPD2 THUMPD3 THUMPD3-AS1 THY1 THYN1 TIA1 TIAF1 TIAL1 TIALD
TIAM1 TIAM1-AS1 TIAM2 TICAM1 TICAM2 TICRR TIE1 TIFA TIFAB TIGAR TIGD1 TIGD2 TIGD3 TIGD4 TIGD5 TIGD6 TIGD7 TIGIT TILRLS TIMCC TIMD4 TIMELESS TIMM10 TIMM10B TIMM13
TIMM17A TIMM17B TIMM21 TIMM22 TIMM23 TIMM23B TIMM29 TIMM44 TIMM50 TIMM8A TIMM8B TIMM9 TIMMDC1 TIMP1 TIMP2 TIMP3 TIMP4 TINAG TINAGL1 TINCR TINF2 TIPARP TIPE1 TIPE2 TIPE3
TIPIN TIPRL TIRAP TIRAP-AS1 TJAP1 TJP1 TJP2 TJP3 TK1 TK2 TKFC TKT TLCD1 TLCD2 TLCD3A TLCD3B TLCD4 TLCD4-RWDD3 TLCD5 TLDC2 TLE1 TLE1-DT TLE2 TLE3 TLE4
TLE5 TLE6 TLK1 TLK2 TLL1 TLL2 TLN1 TLN2 TLN2-AS2 TLNRD1 TLR1 TLR10 TLR3 TLR4 TLR5 TLR6 TLR8 TLR9 TLX2 TLX3 TM2D1 TM2D2 TM2D3 TM4SF1 TM4SF1-AS1
TM4SF18 TM4SF19 TM4SF19-AS1 TM4SF4 TM4SF5 TM6SF1 TM6SF2 TM7SF2 TM7SF3 TM9SF1 TM9SF2 TM9SF3 TM9SF4 TMA16 TMA7 TMA7B TMBIM1 TMBIM4 TMBIM6 TMC1 TMC4 TMC5 TMC5-AS1 TMC6 TMC7
TMC8 TMCC1 TMCC1-DT TMCC2 TMCC3 TMCO1 TMCO2 TMCO4 TMCO5A TMCO6 TMED1 TMED10 TMED2 TMED3 TMED4 TMED5 TMED7 TMED7-TICAM2 TMED8 TMED9 TMEFF1 TMEFF2 TMEM100 TMEM101 TMEM102
TMEM105 TMEM106A TMEM106B TMEM106C TMEM107 TMEM108 TMEM109 TMEM109-DT TMEM11 TMEM11-DT TMEM114 TMEM115 TMEM116 TMEM117 TMEM120A TMEM120B TMEM121 TMEM121B TMEM123 TMEM123-DT TMEM126A TMEM126B TMEM127 TMEM128 TMEM129
TMEM130 TMEM131 TMEM131L TMEM132A TMEM132B TMEM132C TMEM132E TMEM132E-DT TMEM134 TMEM135 TMEM138 TMEM139 TMEM140 TMEM141 TMEM143 TMEM144 TMEM145 TMEM147 TMEM147-AS1 TMEM14A TMEM14B TMEM14B-DT TMEM14C TMEM14EP TMEM150A
TMEM150B TMEM150C TMEM151A TMEM151B TMEM154 TMEM156 TMEM158 TMEM160 TMEM161A TMEM161B TMEM161B-DT TMEM164 TMEM165 TMEM167A TMEM167B TMEM167B-DT TMEM168 TMEM169 TMEM17 TMEM170A TMEM170B TMEM171 TMEM175 TMEM177 TMEM178A
TMEM178B TMEM179 TMEM179B TMEM18 TMEM18-DT TMEM181 TMEM182 TMEM183A TMEM183AP4 TMEM184A TMEM184B TMEM184B-AS1 TMEM184C TMEM185A TMEM185B TMEM186 TMEM187 TMEM190 TMEM191A TMEM191B TMEM191C TMEM192 TMEM198 TMEM198B TMEM200A
TMEM200B TMEM200C TMEM201 TMEM202 TMEM203 TMEM204 TMEM205 TMEM207 TMEM208 TMEM209 TMEM210 TMEM212 TMEM213 TMEM214 TMEM216 TMEM217 TMEM218 TMEM219 TMEM220 TMEM220-AS1 TMEM221 TMEM222 TMEM223 TMEM229A TMEM229B
TMEM230 TMEM231 TMEM232 TMEM234 TMEM237 TMEM238 TMEM238L TMEM240 TMEM242 TMEM243 TMEM245 TMEM248 TMEM25 TMEM250 TMEM253 TMEM254 TMEM255B TMEM256 TMEM258 TMEM259 TMEM26 TMEM26-AS1 TMEM260 TMEM263 TMEM263-DT
TMEM265 TMEM266 TMEM267 TMEM268 TMEM272 TMEM273 TMEM274P TMEM30A-DT TMEM30CP TMEM33 TMEM35A TMEM35B TMEM37 TMEM38A TMEM38B TMEM39A TMEM39B TMEM40 TMEM41A TMEM41B TMEM42 TMEM43 TMEM44 TMEM45A TMEM47
TMEM50A TMEM50B TMEM51 TMEM51-AS1 TMEM52 TMEM52B TMEM53 TMEM54 TMEM59 TMEM59L TMEM60 TMEM61 TMEM62 TMEM63A TMEM63B TMEM63C TMEM64 TMEM65 TMEM67 TMEM68 TMEM69 TMEM70 TMEM71 TMEM72 TMEM72-AS1
TMEM74 TMEM74B TMEM78 TMEM79 TMEM80 TMEM82 TMEM86A TMEM87A TMEM87B TMEM8B TMEM9 TMEM91 TMEM92 TMEM94 TMEM95 TMEM97 TMEM97P1 TMEM98 TMEM9B TMF1 TMIGD3 TMLHE TMOD1 TMOD2 TMOD3
TMPO TMPO-AS1 TMPOP2 TMPPE TMPRSS11A TMPRSS11E TMPRSS11F TMPRSS12 TMPRSS13 TMPRSS15 TMPRSS3 TMPRSS4 TMPRSS9 TMSB10 TMSB15B TMSB4X TMSB4XP4 TMT1A TMT1B TMTC1 TMTC2 TMTC3 TMTC4 TMUB1 TMUB2
TMX1 TMX2 TMX2-CTNND1 TMX3 TMX4 TNC TNF TNFAIP1 TNFAIP2 TNFAIP3 TNFAIP6 TNFAIP8 TNFRSF10A TNFRSF10A-DT TNFRSF10B TNFRSF10B-AS1 TNFRSF10C TNFRSF10D TNFRSF11A TNFRSF11B TNFRSF12A TNFRSF14 TNFRSF18 TNFRSF19 TNFRSF1A
TNFRSF1B TNFRSF21 TNFRSF25 TNFRSF8 TNFRSF9 TNFSF10 TNFSF11 TNFSF12 TNFSF12-TNFSF13 TNFSF13 TNFSF13B TNFSF14 TNFSF18 TNFSF4 TNFSF9 TNIK TNIP1 TNIP2 TNIP3 TNK1 TNK2 TNKS TNKS2 TNKS2-DT TNMD
TNNC1 TNNC2 TNNI2 TNNI3 TNNI3K TNNT1 TNNT2 TNNT3 TNP1 TNPO1 TNPO2 TNPO3 TNR TNRC18 TNRC6A TNRC6B TNRC6C TNS1 TNS2 TNS2-AS1 TNS3 TNS4 TNXB TOB1 TOB1-AS1
TOB2 TOE1 TOGARAM1 TOGARAM2 TOLLIP TOLLIP-DT TOM1 TOM1L1 TOM1L2 TOMM20 TOMM20L TOMM22 TOMM22P6 TOMM34 TOMM40 TOMM40L TOMM5 TOMM6 TOMM7 TOMM70 TONSL TOP1 TOP1MT TOP2A TOP2B
TOP3A TOP3B TOP6BL TOPBP1 TOPORS TOR1A TOR1AIP1 TOR1AIP2 TOR1B TOR2A TOR3A TOR4A TOX TOX-DT TOX2 TOX3 TOX4 TP53 TP53AIP1 TP53BP1 TP53BP2 TP53I11 TP53I13 TP53I3 TP53INP1
TP53INP2 TP53RK TP53TG1 TP53TG3GP TP53TG5 TP63 TP73 TP73-AS2 TPBG TPBGL TPCN1 TPCN2 TPD52 TPD52L1 TPD52L2 TPGS1 TPGS2 TPH2 TPI1 TPI1P2 TPK1 TPM1 TPM2 TPM3 TPM3P9
TPM4 TPMT TPP1 TPP2 TPPP TPPP2 TPPP3 TPR TPRA1 TPRG1 TPRG1L TPRG1LP1 TPRKB TPRKBP1 TPRN TPRX1 TPRXL TPSD1 TPSG1 TPSP1 TPST1 TPST2 TPT1 TPTE TPTE2
TPTE2-AS1 TPTEP1 TPX2 TRA2A TRA2B TRABD TRABD-AS1 TRABD2B TRAC TRADD TRAF1 TRAF2 TRAF3 TRAF3IP2 TRAF3IP2-AS1 TRAF3IP3 TRAF4 TRAF5 TRAF6 TRAF7 TRAFD1 TRAIP TRAJ10 TRAJ18 TRAJ19
TRAJ20 TRAJ21 TRAJ23 TRAJ24 TRAJ27 TRAJ28 TRAJ29 TRAJ3 TRAJ30 TRAJ31 TRAJ32 TRAJ33 TRAJ34 TRAJ35 TRAJ37 TRAJ38 TRAJ39 TRAJ4 TRAJ40 TRAJ41 TRAJ42 TRAJ43 TRAJ44 TRAJ45 TRAJ46
TRAJ47 TRAJ48 TRAJ5 TRAJ50 TRAJ51 TRAJ52 TRAJ53 TRAJ54 TRAJ55 TRAJ56 TRAJ57 TRAJ58 TRAJ59 TRAJ60 TRAJ61 TRAJ7 TRAK1 TRAK2 TRAM1 TRAM1L1 TRAM2 TRAM2-AS1 TRANK1 TRAP1 TRAPPC1
TRAPPC10 TRAPPC11 TRAPPC12 TRAPPC13 TRAPPC14 TRAPPC2 TRAPPC2B TRAPPC2L TRAPPC3 TRAPPC3L TRAPPC4 TRAPPC5 TRAPPC6A TRAPPC6B TRAPPC8 TRAPPC9 TRAV10 TRAV12-1 TRAV12-2 TRAV13-1 TRAV13-2 TRAV16 TRAV18 TRAV2 TRAV21
TRAV25 TRAV26-1 TRAV29DV5 TRAV3 TRAV30 TRAV35 TRAV36DV7 TRAV38-1 TRAV38-2DV8 TRAV39 TRAV40 TRAV41 TRAV5 TRAV6 TRAV8-1 TRAV8-2 TRAV8-3 TRAV8-4 TRAV8-6 TRAV9-2 TRBJ2-1 TRBJ2-2 TRBJ2-2P TRBJ2-3 TRBJ2-4
TRBJ2-5 TRBJ2-6 TRBJ2-7 TRBV12-2 TRBV12-4 TRBV13 TRBV14 TRBV20-1 TRBV20OR9-2 TRBV29OR9-2 TRBV30 TRBV5-1 TRBV8-1 TRCG1P TRCR1 TRD-AS1 TRDD1 TRDD2 TRDD3 TRDMT1 TRDN TRDN-AS1 TRDV1 TRDV2 TRDV3
TREM1 TREML4 TRERF1 TREX1 TREX2 TRG-AS1 TRGC2 TRGJP TRGJP1 TRGJP2 TRGV1 TRGV11 TRGV2 TRGV3 TRGV4 TRGV5 TRGV5P TRGV7 TRGV8 TRGV9 TRHDE TRHR TRIAP1 TRIB1 TRIB2
TRIB3 TRIDDENT TRIL TRIM11 TRIM11-AS1 TRIM13 TRIM14 TRIM15 TRIM16 TRIM16L TRIM2 TRIM21 TRIM22 TRIM23 TRIM24 TRIM25 TRIM26 TRIM27 TRIM28 TRIM29 TRIM3 TRIM31 TRIM32 TRIM33 TRIM34
TRIM35 TRIM36 TRIM37 TRIM38 TRIM39 TRIM4 TRIM40 TRIM41 TRIM44 TRIM45 TRIM46 TRIM47 TRIM5 TRIM50 TRIM52 TRIM54 TRIM55 TRIM56 TRIM58 TRIM59 TRIM59-IFT80 TRIM6 TRIM6-TRIM34 TRIM60P16 TRIM62
TRIM65 TRIM66 TRIM67 TRIM68 TRIM69 TRIM7 TRIM71 TRIM72 TRIM8 TRIM80P TRIM9 TRIML2 TRIO TRIOBP TRIP10 TRIP11 TRIP12 TRIP13 TRIP4 TRIP6 TRIQK TRIR TRIT1 TRMO TRMT1
TRMT10A TRMT10B TRMT10C TRMT11 TRMT112 TRMT13 TRMT1L TRMT2A TRMT2B TRMT44 TRMT5 TRMT6 TRMT61A TRMT61B TRMT9B TRMU TRNAU1AP TRNP1 TRNT1 TROAP TRPA1 TRPC1 TRPC2 TRPC3 TRPC4
TRPC4AP TRPC5 TRPC6 TRPC6P5 TRPC6P7 TRPC6P8 TRPC6P9 TRPC7 TRPC7-AS2 TRPM1 TRPM2 TRPM3 TRPM4 TRPM6 TRPM7 TRPM8 TRPS1 TRPS1-AS1 TRPT1 TRPV2 TRPV3 TRPV4 TRRAP TRUB1 TRUB2
TSACC TSC1 TSC2 TSC22D1 TSC22D1-AS1 TSC22D2 TSC22D3 TSC22D4 TSEN15 TSEN2 TSEN34 TSEN54 TSFM TSG101 TSGA10 TSHR TSHZ1 TSHZ2 TSHZ3 TSKU TSKU-AS1 TSLIG1 TSLIG2 TSLIG3B TSLIG3C
TSLP TSN TSNARE1 TSNAX TSNAX-DISC1 TSNAX-DT TSNAXIP1 TSPAN1 TSPAN10 TSPAN12 TSPAN13 TSPAN14 TSPAN15 TSPAN17 TSPAN18 TSPAN19 TSPAN2 TSPAN3 TSPAN31 TSPAN32 TSPAN33 TSPAN4 TSPAN5 TSPAN6 TSPAN7
TSPAN9 TSPEAR TSPEAR-AS1 TSPO TSPOAP1 TSPOAP1-AS1 TSPYL1 TSPYL2 TSPYL4 TSPYL5 TSR1 TSR2 TSR3 TSSC2 TSSC4 TSSK3 TSSK6 TST TSTD1 TSTD2 TSTD3 TTBK1 TTBK2 TTC1 TTC12
TTC12-DT TTC13 TTC14 TTC14-DT TTC16 TTC17 TTC19 TTC21A TTC21B TTC22 TTC23 TTC23-AS1 TTC23L TTC23L-AS1 TTC24 TTC27 TTC28 TTC28-AS1 TTC29 TTC3 TTC31 TTC32 TTC33 TTC34 TTC36-AS1
TTC38 TTC39A TTC39A-AS1 TTC39B TTC39C TTC39C-AS1 TTC4 TTC41P TTC5 TTC6 TTC7A TTC7B TTC7B-AS1 TTC8 TTC9 TTC9-DT TTC9B TTC9C TTF1 TTF2 TTI1 TTI2 TTK TTL TTLL1
TTLL10 TTLL10-AS1 TTLL11 TTLL11-IT1 TTLL12 TTLL13 TTLL3 TTLL4 TTLL5 TTLL6 TTLL7 TTLL9 TTN TTPA TTPAL TTTY14 TTTY15 TTYH1 TTYH2 TTYH3 TUB TUBA1A TUBA1B TUBA1C TUBA3FP
TUBA4A TUBA4B TUBAP10 TUBAP15 TUBB TUBB2A TUBB2B TUBB2BP1 TUBB3 TUBB4A TUBB4B TUBB6 TUBB7P TUBB8 TUBB8B TUBB8P1 TUBB8P4 TUBB8P5 TUBB8P6 TUBB8P7 TUBBP1 TUBD1 TUBE1 TUBG1 TUBG2
TUBGCP2 TUBGCP3 TUBGCP4 TUBGCP5 TUBGCP6 TUFM TUFMP1 TUFT1 TUG1 TULP2 TULP3 TULP4 TUNAR TUSC1 TUSC2 TUSC3 TUT1 TUT4 TUT7 TVP23A TVP23B TVP23C TVP23C-CDRT4 TWF1 TWF2
TWF2-DT TWIST1 TWIST2 TWNK TWSG1 TWSG1-DT TXK TXLNA TXLNB TXLNG TXN TXN2 TXNDC11 TXNDC12 TXNDC15 TXNDC16 TXNDC17 TXNDC5 TXNDC8 TXNDC9 TXNDC9P1 TXNIP TXNL1 TXNL4A TXNL4B
TXNRD1 TXNRD1-AS1 TXNRD2 TYK2 TYMP TYMS TYMSP2 TYR TYRO3 TYROBP TYRP1 TYSND1 TYW1 TYW1B TYW2 TYW3 TYW5 TZMP1 U2AF1 U2AF1L4 U2AF2 U2SURP U2SURP-AS1 U47924.2 U6
U62317.1 U62317.2 U73169.1 U91324.1 U95743.1 UACA UAP1 UAP1L1 UBA1 UBA2 UBA3 UBA5 UBA52 UBA6 UBA6-DT UBA7 UBAC1 UBAC2 UBAC2-AS1 UBALD1 UBALD2 UBAP1 UBAP1L UBAP2 UBAP2L
UBASH3B UBB UBC UBE2A UBE2B UBE2C UBE2D1 UBE2D2 UBE2D3 UBE2D4 UBE2E1 UBE2E2 UBE2E2-DT UBE2E3 UBE2F UBE2F-SCLY UBE2FP3 UBE2G1 UBE2G2 UBE2H UBE2I UBE2I-AS1 UBE2J1 UBE2J2 UBE2K
UBE2L3 UBE2L5 UBE2L6 UBE2M UBE2N UBE2O UBE2Q1 UBE2Q1-AS1 UBE2Q2 UBE2Q2P1 UBE2Q2P13 UBE2Q2P2 UBE2Q2P6 UBE2Q2P7 UBE2QL1 UBE2R2 UBE2R2-AS1 UBE2S UBE2T UBE2U UBE2V1 UBE2V1P4 UBE2V1P5 UBE2V2 UBE2W
UBE2WP1 UBE2Z UBE3A UBE3B UBE3C UBE3D UBE4A UBE4B UBFD1 UBIAD1 UBL3 UBL4A UBL5 UBL7 UBL7-DT UBLCP1 UBN1 UBN2 UBOX5 UBP1 UBQLN1 UBQLN1-AS1 UBQLN2 UBQLN4 UBR1
UBR2 UBR3 UBR4 UBR5 UBR7 UBTD1 UBTD2 UBTF UBXN1 UBXN10 UBXN11 UBXN2A UBXN2B UBXN4 UBXN6 UBXN7 UBXN7-AS1 UBXN8 UCA1 UCHL1 UCHL1-DT UCHL3 UCHL5 UCK1 UCK2
UCKL1 UCN UCN2 UCP2 UEVLD UFC1 UFD1 UFD1-AS1 UFL1 UFM1 UFSP1 UFSP2 UGCG UGDH UGDH-AS1 UGGT1 UGGT2 UGP2 UGT1A6 UGT1A9 UGT2A3 UGT2B15 UGT2B7 UGT3A2 UGT8
UHMK1 UHRF1 UHRF2 UICLM UIMC1 ULBP1 ULBP2 ULBP3 ULK1 ULK2 ULK3 ULK4 UMAD1 UMLILO UMODL1 UMPS UNC119 UNC119B UNC13A UNC13B UNC13C UNC13D UNC45A UNC50 UNC5A
UNC5B UNC5B-AS1 UNC5C UNC5CL UNC5D UNC79 UNC80 UNC93B1 UNCX UNG UNK UNKL UNKL-AS1 UPF1 UPF2 UPF3A UPF3B UPK1A UPK1B UPK2 UPK3B UPP1 UPP2 UPRT UQCC1
UQCC2 UQCC3 UQCC4 UQCC5 UQCC6 UQCR10 UQCR11 UQCRB UQCRB-AS1 UQCRBP2 UQCRC1 UQCRC2 UQCRFS1 UQCRFS1-DT UQCRH UQCRHL UQCRQ URAD URAHP URB1 URB2 URGCP URGCP-MRPS24 URI1 URM1
UROD UROS USB1 USE1 USF1 USF2 USF3 USH1C USH1G USHBP1 USO1 USP1 USP10 USP11 USP12 USP13 USP14 USP15 USP16 USP17L24 USP18 USP19 USP2 USP2-AS1 USP20
USP21 USP22 USP24 USP25 USP27X USP27X-DT USP28 USP3 USP3-AS1 USP30 USP31 USP32 USP33 USP34 USP34-DT USP35 USP36 USP37 USP38 USP38-DT USP39 USP4 USP40 USP41P USP42
USP43 USP44 USP45 USP46 USP46-DT USP47 USP48 USP49 USP5 USP51 USP53 USP54 USP6NL USP6NL-AS1 USP7 USP7-AS1 USP8 USP9X USPL1 UST UTF1 UTP11 UTP14A UTP15 UTP18
UTP20 UTP23 UTP25 UTP3 UTP4 UTP6 UTRN UTS2 UTS2B UTY UVRAG UVSSA UXS1 UXT UXT-AS1 VAC14 VAMP1 VAMP2 VAMP3 VAMP4 VAMP5 VAMP7 VAMP8 VANGL1 VANGL2
VAPA VAPB VARS1 VARS2 VASH1 VASH2 VASN VASP VAT1 VAT1L Vault Vault-3 VAV1 VAV2 VAV3 VAV3-AS1 VAX1 VAX2 VBP1 VCAM1 VCAN VCAN-AS1 VCF1 VCF2 VCL
VCP VCPIP1 VCPKMT VDAC1 VDAC1P9 VDAC2 VDAC3 VDR VEGFA VEGFB VEGFC VEGFD VEPH1 VESTAR VEZF1 VEZT VGF VGLL2 VGLL3 VGLL4 VHL VIL1 VILL VIM VIM-AS1
VIP VIPAS39 VIPR1 VIPR2 VIRMA VIRMA-DT VIT VKORC1 VKORC1L1 VLDLR VLDLR-AS1 VMA12 VMA21 VMA22 VMAC VMP1 VN1R53P VN1R57P VN2R10P VNN2 VNN3P VOPP1 VPREB3 VPS11 VPS13A
VPS13A-AS1 VPS13B VPS13B-DT VPS13C VPS13D VPS16 VPS18 VPS25 VPS26A VPS26B VPS26BP1 VPS26C VPS28 VPS29 VPS33A VPS33B VPS33B-DT VPS35 VPS35L VPS36 VPS37A VPS37B VPS37C VPS37D VPS39
VPS41 VPS45 VPS4A VPS4B VPS50 VPS51 VPS52 VPS53 VPS54 VPS72 VPS8 VPS9D1 VPS9D1-AS1 VRK1 VRK2 VRK3 VRTN VSIG1 VSIG10 VSIG10L VSIR VSNL1 VSTM2A VSTM2L VSTM4
VTA1 VTCN1 VTI1A VTI1B VTN VTRNA1-1 VTRNA1-2 VTRNA1-3 VTRNA2-1 VWA1 VWA2 VWA3B VWA5A VWA5B1 VWA5B2 VWA7 VWA8 VWA8-AS1 VWC2L VWCE VWDE VWF VXN WAC WAPL
WAPL-DT WARS1 WARS2 WARS2-AS1 WAS WASF1 WASF2 WASF3 WASH5P WASHC2A WASHC2C WASHC2FP WASHC3 WASHC4 WASHC5 WASL WASL-DT WBP1 WBP11 WBP2 WBP2NL WBP4 WDCP WDFY1 WDFY2
WDFY3 WDFY3-AS2 WDFY4 WDHD1 WDPCP WDR1 WDR11 WDR11-DT WDR12 WDR13 WDR17 WDR18 WDR19 WDR20 WDR24 WDR25 WDR26 WDR27 WDR3 WDR31 WDR33 WDR35 WDR35-DT WDR36 WDR37
WDR38 WDR4 WDR41 WDR43 WDR44 WDR45 WDR45B WDR46 WDR47 WDR48 WDR5 WDR53 WDR54 WDR55 WDR59 WDR5B WDR5B-DT WDR6 WDR62 WDR64 WDR7 WDR70 WDR73 WDR74 WDR75
WDR76 WDR77 WDR81 WDR82 WDR83 WDR83OS WDR86 WDR86-AS1 WDR87 WDR87BP WDR89 WDR90 WDR91 WDR93 WDR97 WDSUB1 WDTC1 WEE1 WEE2-AS1 WFDC1 WFDC10A WFDC10B WFDC13 WFDC21P WFDC3
WFIKKN1 WFS1 WHAMM WHAMMP4 WHR1 WHRN WHSC1L2P WIF1 WIPF1 WIPF1-AS1 WIPF2 WIPF3 WIPI1 WIPI2 WIZ WLS WNK1 WNK2 WNK3 WNK4 WNT1 WNT10A WNT10B WNT11 WNT2B
WNT3 WNT3A WNT4 WNT5A WNT5A-AS1 WNT5B WNT6 WNT7A WNT7B WNT9A WNT9B WRAP53 WRAP73 WRN WRNIP1 WSB1 WSB2 WSCD1 WSCD2 WT1 WT1-AS WTAP WTIP WWC1 WWC2
WWC2-AS1 WWC2-AS2 WWC3 WWOX WWOX-AS1 WWP1 WWP1-AS1 WWP2 WWTR1 WWTR1-AS1 XAB2 XAF1 XBP1 XDH XG XIAP XIAPP3 XIRP1 XIRP2 XIST XK XKR4 XKR4-AS1 XKR5 XKR6
XKR7 XKR9 XKRX XNDC1N XPA XPC XPNPEP1 XPNPEP2 XPNPEP3 XPO1 XPO4 XPO5 XPO6 XPO7 XPOT XPOTP1 XPR1 XRCC1 XRCC2 XRCC3 XRCC4 XRCC5 XRCC6 XRN1 XRN2
XRRA1 XTBD1 XXYLT1 XXYLT1-AS1 XYLB XYLT1 XYLT2 YAE1 YAE1-DT YAF2 YAP1 YAP1-DT YARS1 YARS2 YBEY YBX1 YBX1P7 YBX2 YBX3 YDJC YEATS2 YEATS4 YES1 YIF1A YIF1B
YIPF1 YIPF2 YIPF3 YIPF4 YIPF5 YIPF6 YIPF7 YJU2 YJU2B YKT6 YLPM1 YME1L1 YOD1 YPEL1 YPEL2 YPEL3 YPEL3-DT YPEL4 YPEL5 YPEL5P4 YRDC YTHDC1 YTHDC2 YTHDF1 YTHDF2
YTHDF3 YWHAB YWHAE YWHAG YWHAH YWHAH-AS1 YWHAQ YWHAZ YY1 YY1AP1 Y_RNA Z82214.1 Z82244.1 Z82244.2 Z83839.2 Z85994.1 Z93241.1 Z93930.2 Z93930.3 Z94721.1 Z95114.4 Z96074.1 Z97198.1 Z97200.1 Z97205.1
Z97653.1 Z98752.4 Z98884.1 Z99289.2 Z99289.3 Z99572.1 Z99774.1 Z99943.1 ZAR1 ZAR1L ZBBX ZBED1 ZBED11 ZBED3 ZBED3-AS1 ZBED4 ZBED5 ZBED5-AS1 ZBED6 ZBED8 ZBED8L ZBP1 ZBTB1 ZBTB10 ZBTB11
ZBTB11-AS1 ZBTB12 ZBTB14 ZBTB16 ZBTB17 ZBTB18 ZBTB2 ZBTB20 ZBTB20-AS4 ZBTB21 ZBTB22 ZBTB24 ZBTB25 ZBTB26 ZBTB3 ZBTB32 ZBTB33 ZBTB34 ZBTB35 ZBTB37 ZBTB38 ZBTB39 ZBTB4 ZBTB40 ZBTB41
ZBTB42 ZBTB43 ZBTB44 ZBTB44-DT ZBTB45 ZBTB46 ZBTB47 ZBTB48 ZBTB49 ZBTB5 ZBTB6 ZBTB7A ZBTB7B ZBTB7C ZBTB8A ZBTB8B ZBTB9 ZC2HC1A ZC2HC1C ZC3H10 ZC3H11A ZC3H12A ZC3H12B ZC3H12C ZC3H12D
ZC3H13 ZC3H14 ZC3H15 ZC3H18 ZC3H3 ZC3H4 ZC3H6 ZC3H7A ZC3H7B ZC3H8 ZC3HAV1 ZC3HAV1L ZC3HC1 ZC4H2 ZCCHC10 ZCCHC12 ZCCHC14 ZCCHC17 ZCCHC18 ZCCHC2 ZCCHC24 ZCCHC4 ZCCHC7 ZCCHC8 ZCCHC9
ZCRB1 ZCWPW1 ZCWPW2 ZDBF2 ZDHHC1 ZDHHC11 ZDHHC12 ZDHHC13 ZDHHC14 ZDHHC15 ZDHHC16 ZDHHC17 ZDHHC18 ZDHHC1P1 ZDHHC2 ZDHHC20 ZDHHC21 ZDHHC22 ZDHHC23 ZDHHC24 ZDHHC3 ZDHHC4 ZDHHC5 ZDHHC6 ZDHHC7
ZDHHC8 ZDHHC8BP ZDHHC9 ZEB1 ZEB1-AS1 ZEB2 ZEB2-AS1 ZER1 ZFAND1 ZFAND2A ZFAND2A-DT ZFAND2B ZFAND3 ZFAND3-DT ZFAND4 ZFAND5 ZFAND6 ZFAS1 ZFAT ZFC3H1 ZFHX2 ZFHX3 ZFHX3-AS1 ZFHX4 ZFHX4-AS1
ZFP1 ZFP14 ZFP2 ZFP28 ZFP28-DT ZFP30 ZFP36 ZFP36L1 ZFP36L2 ZFP37 ZFP41 ZFP42 ZFP57 ZFP62 ZFP64 ZFP69 ZFP69B ZFP82 ZFP90 ZFP91 ZFPL1 ZFPM1 ZFPM2 ZFR ZFTA
ZFTRAF1 ZFX ZFX-AS1 ZFY ZFYVE1 ZFYVE16 ZFYVE19 ZFYVE21 ZFYVE26 ZFYVE27 ZFYVE28 ZFYVE9 ZGLP1 ZGPAT ZGRF1 ZHX1 ZHX1-C8orf76 ZHX2 ZHX3 ZIC1 ZIC2 ZIC3 ZIC4 ZIM2 ZIM2-AS1
ZKSCAN1 ZKSCAN2 ZKSCAN2-DT ZKSCAN3 ZKSCAN4 ZKSCAN5 ZKSCAN7 ZKSCAN8 ZMAT1 ZMAT2 ZMAT3 ZMAT4 ZMAT5 ZMIZ1 ZMIZ1-AS1 ZMIZ2 ZMPSTE24 ZMYM1 ZMYM2 ZMYM3 ZMYM4 ZMYM5 ZMYM6 ZMYND10 ZMYND11
ZMYND12 ZMYND15 ZMYND19 ZMYND8 ZNF10 ZNF100 ZNF101 ZNF101P2 ZNF106 ZNF107 ZNF112 ZNF114 ZNF12 ZNF121 ZNF124 ZNF133 ZNF134 ZNF135 ZNF136 ZNF138 ZNF14 ZNF140 ZNF141 ZNF142 ZNF143
ZNF143-AS1 ZNF146 ZNF148 ZNF154 ZNF155 ZNF16 ZNF160 ZNF165 ZNF169 ZNF17 ZNF174 ZNF175 ZNF18 ZNF180 ZNF181 ZNF182 ZNF184 ZNF185 ZNF189 ZNF19 ZNF195 ZNF2 ZNF20 ZNF200 ZNF202
ZNF205 ZNF207 ZNF211 ZNF212 ZNF213 ZNF213-AS1 ZNF214 ZNF215 ZNF217 ZNF219 ZNF22-AS1 ZNF221 ZNF222 ZNF223 ZNF224 ZNF225 ZNF225-AS1 ZNF226 ZNF227 ZNF229 ZNF23 ZNF230 ZNF230-DT ZNF232 ZNF232-AS1
ZNF233 ZNF234 ZNF235 ZNF236 ZNF236-DT ZNF239 ZNF24 ZNF248 ZNF25 ZNF25-DT ZNF250 ZNF251 ZNF252P ZNF252P-AS1 ZNF253 ZNF254 ZNF256 ZNF26 ZNF260 ZNF263 ZNF264 ZNF266 ZNF267 ZNF268 ZNF271P
ZNF273 ZNF274 ZNF276 ZNF276-AS1 ZNF277 ZNF277-AS1 ZNF28 ZNF280A ZNF280B ZNF280C ZNF280D ZNF281 ZNF282 ZNF283 ZNF284 ZNF285 ZNF286A ZNF286B ZNF287 ZNF292 ZNF295-AS1 ZNF296 ZNF3 ZNF30 ZNF300
ZNF302 ZNF304 ZNF311 ZNF316 ZNF317 ZNF318 ZNF319 ZNF32 ZNF320 ZNF321P ZNF322 ZNF324 ZNF324B ZNF326 ZNF329 ZNF331 ZNF333 ZNF334 ZNF335 ZNF337 ZNF337-AS1 ZNF33A ZNF33B ZNF34 ZNF341
ZNF341-AS1 ZNF343 ZNF345 ZNF346 ZNF347 ZNF35 ZNF350 ZNF354A ZNF354B ZNF354C ZNF358 ZNF362 ZNF365 ZNF366 ZNF367 ZNF37A ZNF37BP ZNF382 ZNF383 ZNF384 ZNF385A ZNF385B ZNF385C ZNF385D ZNF385D-AS2
ZNF391 ZNF394 ZNF395 ZNF396 ZNF397 ZNF398 ZNF407 ZNF407-AS1 ZNF408 ZNF41 ZNF410 ZNF414 ZNF415 ZNF416 ZNF417 ZNF418 ZNF419 ZNF420 ZNF423 ZNF425 ZNF426 ZNF426-DT ZNF428 ZNF429 ZNF43
ZNF430 ZNF431 ZNF432 ZNF433 ZNF433-AS1 ZNF436 ZNF436-AS1 ZNF438 ZNF44 ZNF440 ZNF441 ZNF442 ZNF443 ZNF444 ZNF445 ZNF446 ZNF449 ZNF45 ZNF451 ZNF460 ZNF460-AS1 ZNF461 ZNF462 ZNF467 ZNF468
ZNF470 ZNF470-DT ZNF471 ZNF473 ZNF473-AS1 ZNF473CR ZNF474 ZNF474-AS1 ZNF475 ZNF48 ZNF480 ZNF483 ZNF484 ZNF485 ZNF486 ZNF487 ZNF488 ZNF490 ZNF491 ZNF492 ZNF493 ZNF496 ZNF497 ZNF500 ZNF502
ZNF503 ZNF503-AS1 ZNF503-AS2 ZNF506 ZNF507 ZNF510 ZNF511 ZNF511-PRAP1 ZNF512 ZNF512B ZNF513 ZNF514 ZNF516 ZNF516-AS1 ZNF516-DT ZNF517 ZNF518A ZNF518B ZNF519 ZNF521 ZNF524 ZNF525 ZNF526 ZNF527 ZNF528
ZNF528-AS1 ZNF529 ZNF529-AS1 ZNF530 ZNF532 ZNF536 ZNF540 ZNF541 ZNF542P ZNF543 ZNF544 ZNF546 ZNF547 ZNF548 ZNF549 ZNF550 ZNF551 ZNF552 ZNF554 ZNF555 ZNF556 ZNF557 ZNF558 ZNF559 ZNF559-ZNF177
ZNF561 ZNF561-AS1 ZNF562 ZNF563 ZNF564 ZNF565 ZNF566 ZNF566-AS1 ZNF567 ZNF568 ZNF569 ZNF56P ZNF57 ZNF570 ZNF571 ZNF572 ZNF573 ZNF574 ZNF575 ZNF576 ZNF577 ZNF578 ZNF579 ZNF580 ZNF581
ZNF582 ZNF582-DT ZNF583 ZNF584 ZNF585A ZNF585B ZNF586 ZNF587 ZNF587B ZNF589 ZNF592 ZNF593 ZNF594 ZNF594-DT ZNF595 ZNF596 ZNF597 ZNF598 ZNF599 ZNF600 ZNF605 ZNF606 ZNF606-AS1 ZNF607 ZNF608
ZNF609 ZNF610 ZNF611 ZNF613 ZNF614 ZNF615 ZNF616 ZNF618 ZNF619 ZNF620 ZNF621 ZNF622 ZNF623 ZNF624 ZNF625 ZNF626 ZNF627 ZNF628 ZNF629 ZNF630 ZNF638 ZNF639 ZNF641 ZNF644 ZNF646
ZNF649 ZNF649-AS1 ZNF652 ZNF652-AS1 ZNF653 ZNF654 ZNF655 ZNF658 ZNF66 ZNF664 ZNF665 ZNF667 ZNF667-AS1 ZNF668 ZNF669 ZNF670 ZNF670-ZNF695 ZNF671 ZNF672 ZNF674 ZNF674-AS1 ZNF675 ZNF677 ZNF678 ZNF680
ZNF681 ZNF682 ZNF684 ZNF687 ZNF687-AS1 ZNF688 ZNF689 ZNF69 ZNF691 ZNF691-DT ZNF692 ZNF692-DT ZNF695 ZNF696 ZNF697 ZNF699 ZNF7 ZNF70 ZNF700 ZNF701 ZNF702P ZNF703 ZNF704 ZNF705A ZNF706
ZNF708 ZNF709 ZNF71 ZNF710 ZNF711 ZNF713 ZNF714 ZNF717 ZNF718 ZNF721 ZNF724 ZNF726 ZNF727 ZNF730 ZNF732 ZNF736 ZNF737 ZNF738 ZNF74 ZNF740 ZNF746 ZNF747 ZNF747-DT ZNF749 ZNF750
ZNF75A ZNF75D ZNF76 ZNF761 ZNF763 ZNF764 ZNF765 ZNF766 ZNF767P ZNF768 ZNF77 ZNF770 ZNF771 ZNF772 ZNF773 ZNF774 ZNF775 ZNF775-AS1 ZNF776 ZNF777 ZNF778 ZNF778-DT ZNF780A ZNF780B ZNF781
ZNF782 ZNF783 ZNF784 ZNF785 ZNF786 ZNF787 ZNF789 ZNF79 ZNF790 ZNF790-AS1 ZNF791 ZNF792 ZNF793 ZNF793-AS1 ZNF799 ZNF8 ZNF8-DT ZNF8-ERVK3-1 ZNF800 ZNF804A ZNF805 ZNF808 ZNF81 ZNF814 ZNF816
ZNF816-ZNF321P ZNF818P ZNF821 ZNF823 ZNF826P ZNF827 ZNF829 ZNF83 ZNF830 ZNF833P ZNF835 ZNF836 ZNF837 ZNF839 ZNF84 ZNF84-DT ZNF841 ZNF843 ZNF844 ZNF845 ZNF85 ZNF850 ZNF850-DT ZNF852 ZNF853
ZNF860 ZNF862 ZNF865 ZNF875 ZNF876P ZNF878 ZNF879 ZNF880 ZNF888 ZNF891 ZNF892 ZNF90 ZNF91 ZNF92 ZNF93 ZNF969P ZNF98 ZNFX1 ZNG1A ZNG1B ZNG1E ZNHIT1 ZNHIT2 ZNHIT3 ZNHIT6
ZNRD2 ZNRF1 ZNRF2 ZNRF3 ZNRF3-AS1 ZP3 ZPBP ZPR1 ZRANB2 ZRANB2-DT ZRANB3 ZRSR2 ZSCAN1 ZSCAN10 ZSCAN12 ZSCAN16 ZSCAN16-AS1 ZSCAN18 ZSCAN2 ZSCAN20 ZSCAN21 ZSCAN22 ZSCAN23 ZSCAN25 ZSCAN26
ZSCAN29 ZSCAN30 ZSCAN31 ZSCAN32 ZSCAN5A ZSCAN5A-AS1 ZSCAN9 ZSWIM1 ZSWIM2 ZSWIM3 ZSWIM4 ZSWIM5 ZSWIM6 ZSWIM7 ZSWIM8 ZSWIM9 ZUP1 ZW10 ZWILCH ZWINT ZXDA ZXDB ZXDC ZYG11A ZYG11B
ZYX ZZEF1 ZZZ3
